Organism: Rattus norvegicus
Source: Rat Genome Database Pathway Ontology annotations
Evidence codes: ISO sequence orthology

Genes annotated directly: ISO from SMPDB (37):
Ada Adcy10 Adsl Adss2 Ak1 Ampd1 Aprt Atad1 Atic Dguok Entpd5 Entpd8 Gart Gda Gmpr Gmps Gucy1a2 Gucy1b1 Guk1 Hprt1 Impdh1 Itpa Nme6 Nt5c2 Nudt2
Nudt5 Paics Pde10a Pde4d Pfas Pnp Ppat Prps1l1 Rrm1 Rrm2 Txn1 Xdh

Pathway: adenine phoshoribosyltransferase deficiency pathway
An autosomal recessive disorder leading to the formation of urinary stones.
Identifier: PW:0002566
Parent terms: is a inborn error of metabolism pathway; is a urolithiasis pathway
